Organism: Mus musculus
Source: miEAA, miRWalk GO mature

microRNAs (3):
- mmu-miR-181a-5p
- mmu-miR-17-5p
- mmu-miR-425-5p

microRNA set: GO0051155 positive regulation of striated muscle cell differentiation
